non-syndromic X-linked intellectual disability 98
Mus musculus, Alliance of Genome Resources disease annotations

A non-syndromic X-linked intellectual disability characterized by delayed psychomotor development, poor speech, behavioral abnormalities, poor overall growth, dysmorphic facial features, and often early-onset seizures, with males generally more severely affected than females that has material basis in heterozygous or hemizygous mutation in NEXMIF on chromosome Xq13.3.

Identifier: DOID:0112044
Synonyms: MRX98; NEXMIF-RELATED CONDITION; XLID98; X-linked intellectual developmental disorder 98; X-LINKED INTELLECTUAL DISABILITY, CANTAGREL TYPE; X-linked mental retardation 98
Parent terms: is a non-syndromic X-linked intellectual disability; is a X-linked dominant disease
Evidence codes: IEA electronic annotation; TAS traceable author statement

Associated genes (1):
- Nexmif (neurite extension and migration factor): implicated, TAS (Nexmif<tm1(KOMP)Wtsi>) PMID:31704787 | implicated via orthology, IEA based on NEXMIF (Hsa)
